# negative regulation of lncRNA transcription

Organism: Macaca mulatta
Source: Gene Ontology annotations
Aspect: biological process
Evidence codes: IEA electronic annotation

Any process that decreases the frequency, rate or extent of the synthesis of a lncRNA.

Genes annotated directly (3):
- F6RTA2: involved in, IEA
- WDR82 (WD repeat domain 82): involved in, IEA
- ZC3H4 (zinc finger CCCH-type containing 4): involved in, IEA

Identifier: GO:0140744
Parent terms: is a negative regulation of DNA-templated transcription; is a regulation of lncRNA transcription
Regulates: negatively regulates lncRNA transcription
